Organism: Mus musculus
Source: Gene Ontology annotations
Aspect: molecular function
Evidence codes: EXP inferred from experiment; IBA biological aspect of ancestor; IDA direct assay; IEA electronic annotation; IMP mutant phenotype; ISO sequence orthology; ISS sequence or structural similarity

Genes annotated directly (8):
- Awat2 (acyl-CoA wax alcohol acyltransferase 2): enables, IEA
- Mogat1: enables, IDA PMID:12077311; IBA
- Dgat2l6: enables, IEA; ISO
- Dgat1: enables, IDA PMID:11481335; IDA (part of triglyceride biosynthetic process) PMID:11481335; EXP PMID:19028692; EXP PMID:20876538; 4 more
- Awat1 (acyl-CoA wax alcohol acyltransferase 1): enables, IEA
- Dgat2: enables, IDA PMID:11481335; IDA PMID:12077311; EXP PMID:15834126; EXP PMID:16106050; 9 more
- Tmem68 (transmembrane protein 68): enables, EXP PMID:36768334; IEA
- Mogat2: enables, IEA; IBA

GO term: diacylglycerol O-acyltransferase activity
Catalysis of the reaction: acyl-CoA + 1,2-diacylglycerol = CoA + triacylglycerol.
Identifier: GO:0004144
Parent terms: is a acylglycerol O-acyltransferase activity
